Organism: Homo sapiens
Source: DSigDB
Evidence: kinase inhibitor profiling, LINCS panel

Targets (86):
- ABL1 (ABL proto-oncogene 1, non-receptor tyrosine kinase): 7.2% of control activity at 10uM; 3.6% of control activity at 10uM; 0.5% of control activity at 10uM; 1.4% of control activity at 10uM
- ABL2 (ABL proto-oncogene 2, non-receptor tyrosine kinase): 0.4% of control activity at 10uM
- ALK (ALK receptor tyrosine kinase): 10.0% of control activity at 10uM
- BLK (BLK proto-oncogene, Src family tyrosine kinase): 0.5% of control activity at 10uM
- BMX (BMX non-receptor tyrosine kinase): 1.1% of control activity at 10uM
- BRAF (B-Raf proto-oncogene, serine/threonine kinase): 9.7% of control activity at 10uM
- BTK (Bruton tyrosine kinase): 1.4% of control activity at 10uM
- CDK11A (cyclin dependent kinase 11A): 8.0% of control activity at 10uM
- CDK11B (cyclin dependent kinase 11B): 8.3% of control activity at 10uM
- CIT (citron rho-interacting serine/threonine kinase): 0.7% of control activity at 10uM
- CSF1R (colony stimulating factor 1 receptor): 0.4% of control activity at 10uM
- CSK (C-terminal Src kinase): 1.2% of control activity at 10uM
- DDR1 (discoidin domain receptor tyrosine kinase 1): 0.6% of control activity at 10uM
- EGFR (epidermal growth factor receptor): 2.5% of control activity at 10uM; 2.4% of control activity at 10uM; 0.4% of control activity at 10uM; 1.0% of control activity at 10uM
- EPHA1 (EPH receptor A1): 0.8% of control activity at 10uM
- EPHA2 (EPH receptor A2): 4.2% of control activity at 10uM
- EPHA3 (EPH receptor A3): 0.1% of control activity at 10uM
- EPHA4 (EPH receptor A4): 2.4% of control activity at 10uM
- EPHA5 (EPH receptor A5): 0.9% of control activity at 10uM
- EPHA6 (EPH receptor A6): 0.4% of control activity at 10uM
- EPHA7 (EPH receptor A7): 0.6% of control activity at 10uM
- EPHA8 (EPH receptor A8): 0.0% of control activity at 10uM
- EPHB1 (EPH receptor B1): 0.2% of control activity at 10uM
- EPHB2 (EPH receptor B2): 0.9% of control activity at 10uM
- EPHB3 (EPH receptor B3): 0.0% of control activity at 10uM
- EPHB4 (EPH receptor B4): 0.3% of control activity at 10uM
- ERBB4 (erb-b2 receptor tyrosine kinase 4): 9.8% of control activity at 10uM
- FER (FER tyrosine kinase): 4.4% of control activity at 10uM
- FES (FES proto-oncogene, tyrosine kinase): 0.9% of control activity at 10uM
- FGFR1 (fibroblast growth factor receptor 1): 0.6% of control activity at 10uM
- FGFR2 (fibroblast growth factor receptor 2): 3.4% of control activity at 10uM
- FGFR3 (fibroblast growth factor receptor 3): 3.7% of control activity at 10uM; 8.6% of control activity at 10uM
- FGFR4 (fibroblast growth factor receptor 4): 0.4% of control activity at 10uM
- FGR (FGR proto-oncogene, Src family tyrosine kinase): 1.2% of control activity at 10uM
- FLT1 (fms related receptor tyrosine kinase 1): 1.2% of control activity at 10uM
- FLT4 (fms related receptor tyrosine kinase 4): 2.0% of control activity at 10uM
- FRK (fyn related Src family tyrosine kinase): 0.4% of control activity at 10uM
- FYN (FYN proto-oncogene, Src family tyrosine kinase): 1.4% of control activity at 10uM
- HCK (HCK proto-oncogene, Src family tyrosine kinase): 0.2% of control activity at 10uM
- JAK2 (Janus kinase 2): 2.3% of control activity at 10uM
- JAK3 (Janus kinase 3): 8.8% of control activity at 10uM
- KDR (kinase insert domain receptor): 4.5% of control activity at 10uM
- KIT (KIT proto-oncogene, receptor tyrosine kinase): 0.8% of control activity at 10uM; 3.8% of control activity at 10uM; 9.0% of control activity at 10uM; 0.5% of control activity at 10uM
- LCK (LCK proto-oncogene, Src family tyrosine kinase): 0.4% of control activity at 10uM
- LIMK1 (LIM domain kinase 1): 2.8% of control activity at 10uM
- LIMK2 (LIM domain kinase 2): 0.0% of control activity at 10uM
- LTK (leukocyte receptor tyrosine kinase): 2.7% of control activity at 10uM
- LYN (LYN proto-oncogene, Src family tyrosine kinase): 1.0% of control activity at 10uM
- MAP3K20 (mitogen-activated protein kinase kinase kinase 20): 2.1% of control activity at 10uM
- MAP4K1 (mitogen-activated protein kinase kinase kinase kinase 1): 4.6% of control activity at 10uM
- MAP4K4 (mitogen-activated protein kinase kinase kinase kinase 4): 7.0% of control activity at 10uM
- MAP4K5 (mitogen-activated protein kinase kinase kinase kinase 5): 1.6% of control activity at 10uM
- MAPK11 (mitogen-activated protein kinase 11): 1.9% of control activity at 10uM
- MAPK14 (mitogen-activated protein kinase 14): 14.0% of control activity at 10uM
- MAPK7 (mitogen-activated protein kinase 7): 15.0% of control activity at 10uM
- MERTK (MER proto-oncogene, tyrosine kinase): 1.2% of control activity at 10uM
- NTRK3 (neurotrophic receptor tyrosine kinase 3): 13.0% of control activity at 10uM
- PAK3 (p21 (RAC1) activated kinase 3): 11.0% of control activity at 10uM
- PDGFRA (platelet derived growth factor receptor alpha): 8.6% of control activity at 10uM
- PDGFRB (platelet derived growth factor receptor beta): 0.5% of control activity at 10uM
- PRKAA1 (protein kinase AMP-activated catalytic subunit alpha 1): 1.6% of control activity at 10uM
- PRKAA2 (protein kinase AMP-activated catalytic subunit alpha 2): 3.3% of control activity at 10uM
- PTK2 (protein tyrosine kinase 2): 4.6% of control activity at 10uM
- PTK2B (protein tyrosine kinase 2 beta): 0.9% of control activity at 10uM
- PTK6 (protein tyrosine kinase 6): 4.0% of control activity at 10uM
- RET (ret proto-oncogene): 0.4% of control activity at 10uM; 0.3% of control activity at 10uM
- RIPK2 (receptor interacting serine/threonine kinase 2): 2.3% of control activity at 10uM
- ROS1 (ROS proto-oncogene 1, receptor tyrosine kinase): 1.9% of control activity at 10uM
- SIK1 (salt inducible kinase 1): 0.1% of control activity at 10uM
- SIK2 (salt inducible kinase 2): 1.9% of control activity at 10uM
- SLK (STE20 like kinase): 0.2% of control activity at 10uM
- SRC (SRC proto-oncogene, non-receptor tyrosine kinase): 0.2% of control activity at 10uM
- SRMS (src-related kinase lacking C-terminal regulatory tyrosine and N-terminal myristylation sites): 0.0% of control activity at 10uM
- STK10 (serine/threonine kinase 10): 0.0% of control activity at 10uM
- STK36 (serine/threonine kinase 36): 1.2% of control activity at 10uM
- SYK (spleen associated tyrosine kinase): 4.0% of control activity at 10uM
- TEC (tec protein tyrosine kinase): 0.2% of control activity at 10uM
- TEK (TEK receptor tyrosine kinase): 0.1% of control activity at 10uM
- TESK1 (testis associated actin remodelling kinase 1): 3.8% of control activity at 10uM
- TIE1 (tyrosine kinase with immunoglobulin like and EGF like domains 1): 3.8% of control activity at 10uM
- TNIK (TRAF2 and NCK interacting kinase): 12.0% of control activity at 10uM
- TNK1 (tyrosine kinase non receptor 1): 1.6% of control activity at 10uM
- TNK2 (tyrosine kinase non receptor 2): 4.0% of control activity at 10uM
- TNNI3K (TNNI3 interacting kinase): 0.6% of control activity at 10uM
- TXK (TXK tyrosine kinase): 0.7% of control activity at 10uM
- YES1 (YES proto-oncogene 1, Src family tyrosine kinase): 0.5% of control activity at 10uM

Compound: WH-4-025
